Transcription factor: ELF1 (E74 like ETS transcription factor 1)
Species: Homo sapiens
Database: ChEA3 tissue library, prostate
Content: genes co-expressed with the factor in samples of this tissue

Co-expressed genes (299):
GAREM1, C3orf52, HIVEP2, MYO5B, CEACAM1, BIRC3, TNFRSF21, ITGA2, ZSWIM6, SAT1, LMO7, ETV6, N4BP1, HMOX1, SLK, GCLM, OTUD4, SESTD1, SERTAD2, RAET1L, SQOR, ARL14, PPP4R4, ABI1, KLF5,
TNFAIP3, ARHGAP42, IL7, MACC1, SMAD3, KRT12, PSTPIP2, GK, EDN1, NXPE2, TAB2, TACSTD2, ARHGAP21, NFKB1, BACH2, SGPP2, ZSCAN12P1, IFNGR1, RP11-640B6.1, CYLD, RP11-689E3.2, KPNA7, MYZAP, SLC9C1, LCN2,
SERPINB4, SMCO2, ATP5MFP6, CAB39, ANO6, ITGB8, MED13, TTC9, ELK3, ADAD1P2, RASSF9, ADGRF1, LURAP1L, CEACAM6, SLFN5, LIPM, NOP56P3, MYO1B, RARRES1, VNN1, ANXA1, RPS2P44, NCOA7, MXD1, MAPK6P3,
EGR4, FOXQ1, PPTC7, SYNJ2, KDM7A, NR1D1, DHX32, LYST, RESF1, PDZD8, LHFPL2, MAST4, SLC20A2, RP11-385D13.1, SNX9, NCOA3, BACE2, ACVR1, KRTAP3-1, HIVEP1, MMP7, CXCL17, MALL, ZXDB, IRAK2,
GCSAM, NEURL3, SYF2P2, ALOXE3, DOCK9, ANKRD36C, BMP2, MPZL2, RPL7P25, GALNT5, RP11-247I13.6, RSL24D1P8, RGS17P1, ANKRD22, CD55, NFE2L2, SERPINB3, PLIN2, ZNF165, MTUS1, CCDC6, PDE4B, VGLL1, SLC34A2, CLDN1,
FBXW10B, CEACAM5, SGMS2, IL13RA2, CCNYL1, SLC6A14, GCNT3, CLCF1, TPM4, RP11-214K3.5, CD59, PTPRK, VPS4B, PRDM1, SACK1B, AHR, CTC-287O8.1, CTNND1, LYN, PTGS2, GPRC5A, TGIF1, ADGRF4, CCL2, RAP2B,
OR2A7, RAB9A, MED14, SH3BP4, WASL, LGALS3, ETS2, NCCRP1, AIG1P1, NFIL3, NFKBIA, FGD6, RGCC, IFNGR2, FBXO34, VWA5A, USP53, RIOK3, RP11-314N13.10, CLIC6, SLC41A2, MET, SERPINE3, RP11-113K21.3, CYP4F11,
PMAIP1, KRTAP3-2, AKR1C1, AC013444.1, TSPAN3, TCP11L2, DAPP1, DHRS9, GRHL1, FTLP14, CDC50B, MORC3, IRF2, ZC3H12C, WFDC2, WDR95P, CREB5, RP3-389A20.5, GALNT4, ARAP2, NAV2, DSP, TEAD1, RP1-34B20.19, RP11-530N7.2,
RCOR1, JTBP1, GLIS3, FKBP1AP2, MAP3K8, SWAP70, MTRNR2L8, PITPNB, TRAF6, CD44, SPINT5P, TMPRSS11D, TP53BP2, NIPAL1, PELI1, TIPARP, B3GNT3, CD274, IL36B, ZBTB21, MAP3K1, RP11-62J1.3, BACH1, STAT5A, DNER,
IFNA20P, FABP5P5, AKIRIN2, RP11-170L3.4, WARS1P1, HBEGF, VEZF1, DGKH, CCL7, ITGB1P1, ENTHD1, ZMYM5, OXSR1, SLC26A4, FLRT3, DST, HSPD1P21, OR2A3P, ZBTB7C, DSC3, RNF111, GNA13, CLINT1, SEC24B, SLC14A1,
CNOT4, RP11-1113L8.6, EID3, BMS1P8, NDUFB4P11, TM4SF1, KRTAP4-1, IFIT5, WAPL, UGCG, SEPTIN7P1, MPZL3, RUNX2, SERINC1, ARSJ, GSDMC, PKP2, KLF3, MMP3, KRTAP9-12P, ROCK2, STAM2, ITGAM, RNASE7, FBXO30,
DUOXA1, FHIP1A, AC068491.3, RP11-411G2.1, DICER1, ERO1A, RASAL2, TRAF3IP2, MYO5C, KRT23, FRS2, UBE2H, PITPNC1, ABHD17B, LIMA1, RP11-624D20.1, CCSER2, NTN4, RP11-322D14.1, SQSTM1, GADD45A, CFB, ABHD3, SDR42E1
